PADI2 (Homo sapiens): relations recorded in curated interaction databases

PADI2 interacts with CSH1 (BioGRID) [PMID 33961781]; CSH2 (BioGRID) [PMID 33961781]; KLK10 (BioGRID) [PMID 33961781]; MTMR14 (BioGRID) [PMID 28675297]; MYC (IntAct) [PMID 21150319]; RIPK4 (IntAct) [PMID 35914814]; TRIM24 (BioGRID) [PMID 31753913].